Phenotype: normal vacuolar threonine level
Species: Schizosaccharomyces pombe
Database: PomBase single-locus phenotype annotations
Description: A cell phenotype observed in the vegetative growth phase of the life cycle in which the amount of L-threonine measured in the vacuole is normal (i.e. indistinguishable from wild type).
Identifier: FYPO:0001622
Synonyms: normal level of threonine in vacuole; normal vacuolar L-threonine level; normal vacuolar threonine level during vegetative growth
Parent terms: is a normal level of substance in vacuole

Genes whose perturbation gives this phenotype (2):
- vma1 (V-type ATPase V1 domain-containing subunit A): vma1delta (deletion, Substance quantification) PMID:19734666
- atg22 (vacuolar amino acid transmembrane transporter Atg22): atg22delta (deletion, Substance quantification) PMID:21307582
